Gene list: Androgen Receptor/NKX3-1 Signaling
Species: Homo sapiens
Database: Enrichr library Elsevier Pathway Collection
Set type: genes taking part in a curated pathway
Resource: http://www.transgene.ru/disease-pathways/

Genes (12):
- IL1B (interleukin 1 beta)
- AR (androgen receptor)
- IGFBP3 (insulin like growth factor binding protein 3)
- IGF1 (insulin like growth factor 1)
- TP53 (tumor protein p53)
- TNF (tumor necrosis factor)
- NKX3-1 (NK3 homeobox 1)
- MDM2 (MDM2 proto-oncogene)
- QSOX1 (quiescin sulfhydryl oxidase 1)
- KLK3 (kallikrein related peptidase 3)
- PTEN (phosphatase and tensin homolog)
- HDAC1 (histone deacetylase 1)
